X-linked warfarin sensitivity
Rattus norvegicus, Rat Genome Database disease ontology annotations

An inherited metabolic disorder that is characterized by bleeding complications when given warfarin for anticoagulation and that has material basis in variation in the F9 gene on chromosome Xq27.

Identifier: DOID:0080839
Synonyms: COUMARIN SENSITIVITY, X-LINKED
Parent terms: is a warfarin sensitivity
Evidence codes: ISO sequence orthology

Genes annotated directly (1):
- F9 (coagulation factor IX): ISO from OMIM; ISO from ClinVar PMID:10094553
